Organism: Mus musculus
Source: RegNetwork

Targets (3):
- Rnf2 (ring finger protein 2)
- H3f3a (H3.3 histone A)
- H4c16 (H4 histone 16)

Regulator: Cbx6 (chromobox 6)
